# gill lamella

Organism: Danio rerio
Source: Alliance of Genome Resources curated wild-type expression
Aspect: zebrafish anatomy

Multi-tissue structure that is the transverse vertical platelet on the gill filament, through which capillaries run. The primary gill lamellae carry numerous fine layers called secondary lamellae which are the actual regions of respiration and excretion.

Genes expressed here (13):
- muc5.1 (mucin 5.1, oligomeric mucus/gel-forming): (Adult, RT-PCR) PMID:25323747
- mb (myoglobin): (Adult, immunohistochemistry) PMID:19218513
- pglyrp2 (peptidoglycan recognition protein 2): (Adult, immunohistochemistry) PMID:17892854
- slc9a3.2 (solute carrier family 9 member A3, tandem duplicate 2): (Adult, immunohistochemistry) PMID:23565095; (Adult, RNA in situ) PMID:17913841
- asic4b (acid sensing ion channel subunit family member 4b): (Adult, immunohistochemistry) PMID:25722005
- pglyrp5 (peptidoglycan recognition protein 5): (Adult, immunohistochemistry) PMID:17892854
- pglyrp6 (peptidoglycan recognition protein 6): (Adult, immunohistochemistry) PMID:17892854
- rhcgb (Rh family C glycoprotein b): (Adult, immunohistochemistry) PMID:23565095
- ca15a (carbonic anhydrase XVa): (Adult, immunohistochemistry) PMID:23565095
- ctps1a (CTP synthase 1a): (Adult, immunohistochemistry) PMID:34129847
- clcn2c (chloride voltage-gated channel 2c): (Adult, RNA in situ) PMID:26327813
- fxyd11 (FXYD domain containing ion transport regulator 11): (Adult, RNA in situ) PMID:21423371; (Adult, immunohistochemistry) PMID:21423371
- ca2 (carbonic anhydrase 2): (Adult, immunohistochemistry) PMID:23565095

Identifier: ZFA:0000211
Synonyms: gill lamellae
Parent terms: is a anatomical entity; is a multi-tissue structure; part of gill
